# Acanthosis Nigricans

Organism: Homo sapiens
Source: Enrichr library GeDiPNet 2023
Set type: genes associated with a disease
Resource: http://gedipnet.bicnirrh.res.in/

Genes (38):
AGPAT2, AIP, AKT2, ALMS1, BSCL2, CAV1, CAVIN1, CIDEC, CLDN1, CUL4B, CYP19A1, ELOVL1, ERF, ESR1, FGFR2, FGFR3, FOS, GPR101, HRAS, INSR, JUP, LIPE, LMNA, MC4R, NSMCE2,
PCSK1, PEX1, PEX6, PLIN1, POLR3A, POMC, PPARG, PRMT7, PSMB4, PSMB9, SPINK5, XRCC4, ZMPSTE24
